microRNA set: mitochondrial membrane
Species: Mus musculus
Database: miEAA, miRPathDB GO Cellular component mature

microRNAs (1):
- mmu-miR-653-5p
